Curated Gene Ontology annotations of one organism
Evidence codes: ISS sequence or structural similarity

extracellular region (cellular component, GO:0005576)
- P33515 (Genome polyprotein): located in, ISS

host cell endoplasmic reticulum membrane (cellular component, GO:0044167)
- P33515: located in, ISS

host cell nucleus (cellular component, GO:0042025)
- P33515: located in, ISS

virion membrane (cellular component, GO:0055036)
- P33515: located in, ISS

Organism: Cell fusing agent virus
